Glucose-6-phosphate Dehydrogenase Deficiency
Homo sapiens, SMPDB, Enrichment Map gene sets

Identifier: SMP0120583

Genes (13):
- ALDOB (aldolase, fructose-bisphosphate B)
- DERA (deoxyribose-phosphate aldolase)
- FBP2 (fructose-bisphosphatase 2)
- GPI (glucose-6-phosphate isomerase)
- H6PD (hexose-6-phosphate dehydrogenase/glucose 1-dehydrogenase)
- PFKM (phosphofructokinase, muscle)
- PGD (phosphogluconate dehydrogenase)
- PRPSAP1 (phosphoribosyl pyrophosphate synthetase associated protein 1)
- RBKS (ribokinase)
- RPE (ribulose-5-phosphate-3-epimerase)
- RPIA (ribose 5-phosphate isomerase A)
- TALDO1 (transaldolase 1)
- TKTL1 (transketolase like 1)
